PMC10471462__F1
Homo sapiens, Harmonizome dataset PFOCR Pathway Figure Associations 2024

Hippo pathway is a signaling pathway that regulates the self-renewal and differentiation of hematopoietic stem cells (HSCs) (Pathway Figure Optical Character Recognition, )

Study: PMC10471462
Link: https://pfocr.wikipathways.org/figures/PMC10471462__F1.html
Set type: pathway
Association: protein-pathway associations extracted from figures in published literature
Measurement: association by literature curation

Genes (7):
CDC42, RUNX1, LATS2, RHO, LATS1, NF2, MST1
